GO term: (S)-2-hydroxyglutarate dehydrogenase activity
Species: Caenorhabditis elegans
Database: Gene Ontology annotations
Description: Catalysis of the reaction: (S)-2-hydroxyglutarate + acceptor = 2-oxoglutarate + reduced acceptor.
Identifier: GO:0047545
Parent terms: is a oxidoreductase activity, acting on CH-OH group of donors
Aspect: molecular function
Evidence codes: IBA biological aspect of ancestor; IEA electronic annotation

Genes annotated directly (1):
- lhgd-1 (L-2-hydroxyglutarate dehydrogenase, mitochondrial): enables, IEA; IBA
